Organism: Arabidopsis thaliana
Source: AGRIS AtRegNet

DAP-seq targets, PMID 27203113 (1742):
4CL1, 4CL2, AAE3, AAP7, AAP8, AAT, ABCB1, ABCB29, ABCC4, ABCG12, ABCG16, ABCG39, ABCG5, ABI1, ABI3, ACA10, ACBP2, ACD1, ADF5, ADS1, ADS2, ADT5, AFH1, AFH14, AFP2,
AFR, AGF1, AGO10, AGO2, AGO3, AGP1, AGP11, AGP4, AGP6, AGP9, AHL1, AHL19, AHL20, AIL5, AIRP2, AKINBETA1, AKRP, ALE1, AMR1, AMT1;3, AMT2, AN, APL, APRR2, APS1,
ARA12, ARC6, ARI8, ARIA, ARLA1C, ARP6, ARR3, AS2, ASA2, ASPGB1, AT-HSFB2B, At17.1, AT1G01453, AT1G01471, AT1G01540, AT1G01810, AT1G01930, AT1G01980, AT1G02110, AT1G02180, AT1G02370, AT1G02405, AT1G02710, AT1G02810, AT1G02890,
AT1G03520, AT1G03730, AT1G03830, AT1G04360, AT1G04445, AT1G04660, AT1G04778, AT1G04800, AT1G04930, AT1G05020, AT1G05135, AT1G05270, AT1G06880, AT1G06980, AT1G07135, AT1G07280, AT1G07970, AT1G08210, AT1G08280, AT1G08340, AT1G09176, AT1G10350, AT1G11030, AT1G11070, AT1G11220,
AT1G11360, AT1G11540, AT1G11740, AT1G11770, AT1G11850, AT1G11930, AT1G12030, AT1G12050, AT1G12064, AT1G12160, AT1G12320, AT1G12500, AT1G12570, AT1G13350, AT1G13390, AT1G13820, AT1G14230, AT1G14710, AT1G14780, AT1G14930, AT1G15140, AT1G15710, AT1G15800, AT1G15825, AT1G15830,
AT1G15840, AT1G16350, AT1G16430, AT1G16500, AT1G16510, AT1G17430, AT1G17520, AT1G17620, AT1G18360, AT1G18680, AT1G19170, AT1G19230, AT1G19480, AT1G19620, AT1G19960, AT1G20290, AT1G20500, AT1G20740, AT1G20970, AT1G20990, AT1G21140, AT1G21500, AT1G21540, AT1G21560, AT1G21580,
AT1G22030, AT1G22230, AT1G22410, AT1G22460, AT1G22885, AT1G23040, AT1G23052, AT1G23390, AT1G24485, AT1G25370, AT1G25510, AT1G25530, AT1G26090, AT1G26160, AT1G26660, AT1G27090, AT1G27100, AT1G27210, AT1G27285, AT1G27470, AT1G27710, AT1G27880, AT1G27990, AT1G28390, AT1G29090,
AT1G29160, AT1G29195, AT1G29290, AT1G29380, AT1G30720, AT1G30730, AT1G30780, AT1G30800, AT1G30860, AT1G31310, AT1G31720, AT1G32290, AT1G32740, AT1G32760, AT1G32975, AT1G33110, AT1G33250, AT1G34200, AT1G34315, AT1G35516, AT1G35560, AT1G35780, AT1G36150, AT1G36395, AT1G43245,
AT1G44191, AT1G44770, AT1G45760, AT1G47271, AT1G47655, AT1G48610, AT1G48750, AT1G48960, AT1G49260, AT1G49450, AT1G49490, AT1G49580, AT1G49650, AT1G49750, AT1G50040, AT1G50660, AT1G51310, AT1G51580, AT1G52087, AT1G52342, AT1G52870, AT1G53163, AT1G53600, AT1G53610, AT1G53620,
AT1G53625, AT1G54095, AT1G54200, AT1G54215, AT1G54500, AT1G54550, AT1G55265, AT1G55365, AT1G55890, AT1G56020, AT1G56190, AT1G56500, AT1G56540, AT1G60060, AT1G60505, AT1G61730, AT1G62050, AT1G62240, AT1G62333, AT1G62450, AT1G62500, AT1G62520, AT1G62730, AT1G62970, AT1G62981,
AT1G63480, AT1G63550, AT1G63570, AT1G63830, AT1G63980, AT1G64450, AT1G64500, AT1G64530, AT1G64618, AT1G65230, AT1G65240, AT1G65385, AT1G65710, AT1G65950, AT1G66130, AT1G66235, AT1G66480, AT1G66870, AT1G66890, AT1G67035, AT1G67570, AT1G67700, AT1G67860, AT1G67865, AT1G68110,
AT1G68400, AT1G68440, AT1G68470, AT1G68500, AT1G68568, AT1G69910, AT1G69950, AT1G70620, AT1G70990, AT1G71170, AT1G71280, AT1G71370, AT1G71850, AT1G72210, AT1G72460, AT1G72530, AT1G72600, AT1G72790, AT1G72800, AT1G73320, AT1G73350, AT1G73480, AT1G73550, AT1G73850, AT1G73875,
AT1G74910, AT1G75000, AT1G75050, AT1G75160, AT1G75550, AT1G75600, AT1G75710, AT1G76270, AT1G76360, AT1G76610, AT1G76670, AT1G76870, AT1G76880, AT1G76965, AT1G77200, AT1G77550, AT1G77680, AT1G77830, AT1G77855, AT1G77880, AT1G77932, AT1G78110, AT1G78310, AT1G78410, AT1G78910,
AT1G79245, AT1G79420, AT1G79540, AT1G79630, AT1G80130, AT1G80180, AT1G80580, AT1G80610, AT1G80750, AT2G01008, AT2G01010, AT2G01020, AT2G01023, AT2G01080, AT2G01410, AT2G01480, AT2G01680, AT2G01710, AT2G01920, AT2G02061, AT2G02148, AT2G03010, AT2G03505, AT2G04090, AT2G04190,
AT2G04235, AT2G05580, AT2G07711, AT2G07806, AT2G07811, AT2G08986, AT2G10602, AT2G11005, AT2G11890, AT2G12462, AT2G13440, AT2G13990, AT2G14220, AT2G15440, AT2G15580, AT2G15880, AT2G16760, AT2G16990, AT2G17110, AT2G18115, AT2G18620, AT2G18670, AT2G18780, AT2G18820, AT2G18900,
AT2G19410, AT2G20050, AT2G20110, AT2G20330, AT2G20350, AT2G20920, AT2G20950, AT2G21130, AT2G21230, AT2G22080, AT2G22180, AT2G22270, AT2G22590, AT2G22600, AT2G22660, AT2G23390, AT2G23672, AT2G23690, AT2G23790, AT2G24330, AT2G24420, AT2G24945, AT2G25130, AT2G25250, AT2G25760,
AT2G25890, AT2G27080, AT2G27130, AT2G27180, AT2G27260, AT2G27310, AT2G27580, AT2G28120, AT2G28200, AT2G28440, AT2G28600, AT2G28810, AT2G28920, AT2G29660, AT2G29670, AT2G29970, AT2G30560, AT2G31585, AT2G32350, AT2G32380, AT2G32415, AT2G32600, AT2G32710, AT2G33000, AT2G33205,
AT2G33550, AT2G33690, AT2G34540, AT2G34810, AT2G34970, AT2G35430, AT2G35570, AT2G35580, AT2G35920, AT2G35945, AT2G36090, AT2G36210, AT2G36220, AT2G36240, AT2G36260, AT2G36570, AT2G36770, AT2G36980, AT2G37110, AT2G37310, AT2G37530, AT2G37660, AT2G37830, AT2G37980, AT2G38070,
AT2G38090, AT2G38330, AT2G38520, AT2G39020, AT2G39630, AT2G39980, AT2G40116, AT2G40200, AT2G40400, AT2G40640, AT2G40760, AT2G41130, AT2G41178, AT2G41225, AT2G41750, AT2G42040, AT2G42050, AT2G42220, AT2G42320, AT2G42990, AT2G43140, AT2G43150, AT2G43540, AT2G43800, AT2G44360,
AT2G44660, AT2G44925, AT2G45620, AT2G45630, AT2G46490, AT2G46630, AT2G46735, AT2G46900, AT2G46915, AT2G47895, AT2G47960, AT2G47970, AT2G48030, AT2G48080, AT2G48160, AT3G01400, AT3G01430, AT3G01516, AT3G01630, AT3G01690, AT3G01705, AT3G01750, AT3G01850, AT3G01920, AT3G02610,
AT3G02740, AT3G02910, AT3G03270, AT3G03280, AT3G03341, AT3G03440, AT3G03776, AT3G03890, AT3G03920, AT3G04140, AT3G04640, AT3G05220, AT3G05470, AT3G05570, AT3G06040, AT3G06130, AT3G06240, AT3G06410, AT3G06470, AT3G06780, AT3G07120, AT3G07310, AT3G07320, AT3G07565, AT3G07910,
AT3G08520, AT3G08530, AT3G08640, AT3G08810, AT3G09060, AT3G09160, AT3G09180, AT3G09430, AT3G09630, AT3G09890, AT3G09915, AT3G09980, AT3G10040, AT3G10470, AT3G10720, AT3G10760, AT3G10820, AT3G10986, AT3G11420, AT3G11591, AT3G11690, AT3G12502, AT3G13175, AT3G13229, AT3G13500,
AT3G13672, AT3G13980, AT3G14060, AT3G14067, AT3G14480, AT3G14970, AT3G15250, AT3G15520, AT3G15530, AT3G15640, AT3G15680, AT3G15780, AT3G16280, AT3G16330, AT3G16350, AT3G16510, AT3G17050, AT3G17110, AT3G17130, AT3G17580, AT3G17950, AT3G18145, AT3G18250, AT3G18360, AT3G18535,
AT3G18950, AT3G19010, AT3G19020, AT3G19070, AT3G19320, AT3G19690, AT3G19910, AT3G19920, AT3G20390, AT3G20975, AT3G20978, AT3G21215, AT3G21290, AT3G21755, AT3G21781, AT3G21985, AT3G22070, AT3G22410, AT3G22560, AT3G22800, AT3G22968, AT3G22970, AT3G23170, AT3G23370, AT3G23450,
AT3G23460, AT3G23750, AT3G23940, AT3G24250, AT3G24480, AT3G24600, AT3G24860, AT3G25030, AT3G25210, AT3G25240, AT3G25577, AT3G25700, AT3G26130, AT3G26610, AT3G26770, AT3G27416, AT3G28330, AT3G28590, AT3G28720, AT3G29300, AT3G29776, AT3G31410, AT3G33055, AT3G33058, AT3G41761,
AT3G41762, AT3G41768, AT3G41979, AT3G42660, AT3G43180, AT3G43520, AT3G43660, AT3G43690, AT3G44140, AT3G44150, AT3G44326, AT3G44400, AT3G44755, AT3G44950, AT3G45770, AT3G45965, AT3G46280, AT3G47030, AT3G47670, AT3G48240, AT3G48460, AT3G48510, AT3G48550, AT3G48800, AT3G48980,
AT3G49300, AT3G49370, AT3G49640, AT3G49820, AT3G49900, AT3G50140, AT3G50340, AT3G50790, AT3G50800, AT3G50910, AT3G51190, AT3G51290, AT3G51330, AT3G51720, AT3G51990, AT3G52440, AT3G52470, AT3G52605, AT3G52760, AT3G52800, AT3G52860, AT3G52960, AT3G53560, AT3G53840, AT3G53930,
AT3G54000, AT3G54290, AT3G54366, AT3G54450, AT3G54510, AT3G54630, AT3G54802, AT3G54925, AT3G54940, AT3G55420, AT3G55430, AT3G55690, AT3G55700, AT3G56770, AT3G57070, AT3G57500, AT3G57830, AT3G58630, AT3G59052, AT3G59890, AT3G60110, AT3G60320, AT3G60410, AT3G60897, AT3G60966,
AT3G60980, AT3G61020, AT3G61180, AT3G61420, AT3G61690, AT3G61870, AT3G62570, AT3G63095, AT4G00390, AT4G00890, AT4G01110, AT4G01400, AT4G01410, AT4G01870, AT4G01985, AT4G02100, AT4G02740, AT4G02820, AT4G03600, AT4G04925, AT4G05070, AT4G06700, AT4G06702, AT4G06708, AT4G06718,
AT4G06736, AT4G07733, AT4G07931, AT4G07950, AT4G08230, AT4G09360, AT4G09649, AT4G10270, AT4G10925, AT4G11040, AT4G11270, AT4G11430, AT4G11870, AT4G11950, AT4G12050, AT4G12450, AT4G12520, AT4G13270, AT4G13550, AT4G13720, AT4G14100, AT4G14301, AT4G15120, AT4G15160, AT4G15260,
AT4G15460, AT4G15890, AT4G15955, AT4G15970, AT4G16040, AT4G16060, AT4G16550, AT4G16750, AT4G16790, AT4G17440, AT4G17790, AT4G17840, AT4G17940, AT4G17950, AT4G17975, AT4G18570, AT4G18650, AT4G18670, AT4G19150, AT4G19460, AT4G19830, AT4G20080, AT4G21140, AT4G21437, AT4G21620,
AT4G22020, AT4G22240, AT4G22290, AT4G22470, AT4G22490, AT4G22620, AT4G22770, AT4G22830, AT4G23540, AT4G24110, AT4G24610, AT4G24760, AT4G24970, AT4G25170, AT4G25390, AT4G25585, AT4G25730, AT4G26480, AT4G26830, AT4G26950, AT4G27240, AT4G27340, AT4G27350, AT4G27840, AT4G28080,
AT4G28330, AT4G28790, AT4G28800, AT4G29020, AT4G29030, AT4G29240, AT4G29640, AT4G29780, AT4G30370, AT4G31010, AT4G31020, AT4G31460, AT4G31880, AT4G32030, AT4G32220, AT4G32390, AT4G33970, AT4G34265, AT4G34310, AT4G34480, AT4G34500, AT4G34975, AT4G35240, AT4G35320, AT4G36105,
AT4G36180, AT4G36230, AT4G36510, AT4G36610, AT4G36750, AT4G36850, AT4G36988, AT4G37420, AT4G37690, AT4G37895, AT4G37900, AT4G38140, AT4G38215, AT4G38552, AT4G38660, AT4G38710, AT4G38760, AT4G38810, AT4G38900, AT4G39745, AT4G39795, AT4G39955, AT5G01170, AT5G01175, AT5G01670,
AT5G01790, AT5G01849, AT5G01880, AT5G01990, AT5G02460, AT5G02850, AT5G02870, AT5G02970, AT5G03030, AT5G03140, AT5G03380, AT5G03660, AT5G03795, AT5G04170, AT5G04310, AT5G04680, AT5G04690, AT5G05090, AT5G05250, AT5G05550, AT5G05790, AT5G05910, AT5G06050, AT5G06210, AT5G06280,
AT5G06540, AT5G07670, AT5G07730, AT5G07760, AT5G08720, AT5G09430, AT5G09560, AT5G09620, AT5G09850, AT5G10340, AT5G10560, AT5G10700, AT5G11000, AT5G11230, AT5G11350, AT5G11550, AT5G11570, AT5G11620, AT5G11770, AT5G11990, AT5G12470, AT5G12940, AT5G13090, AT5G13100, AT5G13250,
AT5G13760, AT5G14105, AT5G14230, AT5G14370, AT5G14440, AT5G14690, AT5G15060, AT5G15110, AT5G15200, AT5G16235, AT5G16550, AT5G16740, AT5G16860, AT5G17070, AT5G17350, AT5G17500, AT5G17700, AT5G17760, AT5G17780, AT5G19025, AT5G19090, AT5G19100, AT5G19540, AT5G19570, AT5G19810,
AT5G19900, AT5G20000, AT5G20110, AT5G20820, AT5G20870, AT5G21050, AT5G21280, AT5G21960, AT5G22080, AT5G22850, AT5G23100, AT5G23390, AT5G23575, AT5G23930, AT5G23950, AT5G24070, AT5G24318, AT5G24430, AT5G24460, AT5G24570, AT5G24580, AT5G25550, AT5G25800, AT5G26622, AT5G26960,
AT5G27095, AT5G27370, AT5G27690, AT5G27990, AT5G28300, AT5G28865, AT5G31412, AT5G31804, AT5G33533, AT5G34868, AT5G34930, AT5G35090, AT5G35100, AT5G35170, AT5G35370, AT5G35660, AT5G35760, AT5G36210, AT5G37130, AT5G37445, AT5G38300, AT5G38520, AT5G38720, AT5G38820, AT5G39020,
AT5G39785, AT5G40316, AT5G40800, AT5G41130, AT5G41940, AT5G42050, AT5G42250, AT5G42635, AT5G42720, AT5G43020, AT5G43240, AT5G43870, AT5G44060, AT5G44350, AT5G44520, AT5G44565, AT5G44570, AT5G45640, AT5G46730, AT5G47030, AT5G47090, AT5G47660, AT5G48530, AT5G48560, AT5G49138,
AT5G49350, AT5G49840, AT5G49920, AT5G50360, AT5G50450, AT5G50830, AT5G51440, AT5G51590, AT5G51770, AT5G51800, AT5G51920, AT5G52420, AT5G52430, AT5G52490, AT5G53260, AT5G53270, AT5G53750, AT5G54400, AT5G54630, AT5G55060, AT5G55855, AT5G55893, AT5G57070, AT5G57080, AT5G57710,
AT5G58210, AT5G58400, AT5G58680, AT5G58900, AT5G59070, AT5G59170, AT5G59210, AT5G60260, AT5G60460, AT5G60615, AT5G60800, AT5G61350, AT5G61412, AT5G61560, AT5G61610, AT5G61865, AT5G61880, AT5G62080, AT5G62210, AT5G62370, AT5G62560, AT5G62580, AT5G62650, AT5G62720, AT5G63350,
AT5G63820, AT5G64120, AT5G64230, AT5G64320, AT5G64430, AT5G65170, AT5G65300, AT5G65320, AT5G65520, AT5G66560, AT5G66770, AT5G66810, AT5G67000, AT5G67010, AT5G67020, AT5G67170, ATB' ALPHA, ATBETAFRUCT4, AtCaN2, ATCHX8, ATCRT1, ATHB13, ATL43, ATL5, ATL9,
ATPMEPCRC, ATPMEPCRD, ATRER1C1, AUF1, BAG1, BAM1, BBX18, BEH1, BEL10, BEN1, BETA-VPE, BGAL10, BIM1, BKI1, BLH2, BLH4, BMY2, BOA, BON2, BRIZ1, BRXL4, BSK1, BSK10, BSK7, BSK9,
BZIP60, C/VIF2, CAK4, CalS7, CAO, CAT6, CBF2, CCD8, CCR1, CCR4, CCS, CDA1, CDC48C, CEJ1, CHLM, CHX26, CINV1, CIPK18, CIPK22, CKX4, CKX7, CLT3, CNGC18, CNI1, COL4,
COL5, CP33, cpHsc70-1, CPK18, CPK23, CPK5, CPSF30, CRCK2, CRD1, CRF1, CRF2, CRF3, CRF4, CRF7, CRF8, CRR21, CSDP1, CSI1, CSLC04, CSLC12, CSLD4, CSLE1, CSN6A, CSP41A, CTL2,
CUC2, CXE12, CYCP1;1, CYP709B2, CYP81D1, CYP81D2, CYP81D4, CYP81F3, CYP81F4, CYP82G1, CYP84A4, CYP86A1, CYP86A2, CYP86A7, CYP86A8, CYP89A2, CYP91A2, CYP94B1, CYP96A5, DAA1, DAD1, DAU2, DCL1, DDF1, ddf2,
DEAR2, DEAR3, DELTA-TIP, DGK7, DGR2, DHS1, DIN10, DOF2, DOT1, DPA4, E2F3, ECI1, ECP63, EDD1, EDL3, EIF2, EIF4B2, EIF4G, ELC, ELC-Like, ELF7, EMB1135, emb1796, EMB2219, EMB2730,
EMB2766, EMB2795, EMB3114, EMB3131, EMB3135, EMB3143, ENODL16, ENODL17, ENODL19, ERF-1, ERF11, ERF12, ERF14, ERF38, ERF4, ERF6, ERF7, ERF8, ERF9, ESC, EXGT-A3, EXL7, EXO70D3, EXPA10, EXPA5,
EXPB1, FAC1, FBA4, FBH4, FBL17, FCLY, FH19, FH3, FH4, FH6, FH8, FIB2, FIP2, FKD1, FLA1, FLA17, FLA2, FLA8, FP3, FRB1, FRS2, FTRA1, ftsh10, FUM1, FZL,
GAD3, GAI, GAMMA-TIP, GATA19, GATA4, GATA9, GATL2, GATL7, GAUT11, GCR1, GDPD4, GH3.1, GH9B18, GH9B8, GH9C2, GIK, GL3, GLC, GLDH, GLT1, GLYI8, GolS1, GPAT4, GPAT6, GPP1,
GR, GRP2, GRP23, GRP2B, GRP3S, GRP5, GRP7, GSL05, GSL1, GSTU13, GT18, GTL1, GXMT1, GYRA, HA2, HAC5, HAG1, HAM1, HAM3, HAT1, HAT22, HAT9, HB22, HB23, HB25,
HB26, HB30, HB33, HB34, HB4, HB5, HB6, HCA2, HCD1, HCF243, HDA6, HEC1, HEC3, HIP1, HKL3, HLS1, HMG1, HMT-1, HON4, HON5, HOS3-1, HPR3, HRD, HSF1, HSF4,
HVA22D, HVA22E, HVA22K, HXK2, IAMT1, IAR4, IBR10, IBR3, ICL, ICU2, IDD12, IDL5, IGMT1, ILP1, IMPA-7, IND, IPT5, iqd17, IQD19, iqd21, IQD23, IRE1A, IRX15-L, JMJD5, KAK,
KAN, KAN3, KCO5, KCS2, KCS5, KEG, KNAT3, KNAT4, KT5, LAC1, LAC10, LACS6, LARP1c, LATE, LBD11, LBD18, LBD4, LCR66, LEA4-5, LGO, LGT9, LHCB2.2, LHCB2.3, LHCB4.1, LIF2,
LKP2, LON1, LOX5, LRL1, LRP1, LRX2, LRX3, LSH1, LSU3, LTA2, LUL3, LUL4, LZF1, MAP65-8, MAP70-1, MAPKKK18, MC1, MC2, MCM4, MDAR1, MED22B, MEE23, MEE50, MEE62, MEE9,
MES5, MGL, MGT4, MIF2, Mik, MIND, MIR169b, MIR169i, MIR396b, MKS1, MPK4, MRH2, MRL7-L, MRPL11, MS3, MS5, MTHFR2, mtLPD2, MTO1, MTO2, MUG3, MUR3, MYB0, MYB109, MYB12,
MYB120, MYB5, MYB70, MYB73, MYB97, MYBR1, MYC2, NAC060, NAC073, NAC075, NAC076, NAC089, NADP-ME4, NAGS1, NAKR2, NAM, NANA, NAP57, NAP7, NATA1, NCED5, NCED9, NDL2, NEF1, NEK3,
NF-YC7, NFD4, NHD1, NHL3, NIA2, NIMIN-2, NIP6;1, NLP7, NodGS, NP3, NPR1, NRT1.1, NRT2.3, NRT2.5, NSH3, NTRA, NTRB, NTT, OASB, OBP4, OFP1, OFP11, OFP12, OFP16, OFP7,
OGG1, OMR1, OPS, ORA47, ORA59, ORP1A, ORP1C, ORS1, OSM34, OTP43, P1R3, PAA1, PAB3, PAB8, PAD2, PAD4, PAL1, PAO1, PAO3, PARVUS, PATL2, PCL1, PDC3, PDCB4, PDE331,
pEARLI4, PERK13, PERK14, PERK2, PERK4, PERK5, PERK6, PERK8, PERK9, PFK2, PFK5, PG1, PGA4, PGDH, PGIP1, PGIP2, PGL34, PGPS2, PGSIP4, PHB4, PHOT1, PHT1;8, PHT4;3, PHYB, PID,
PIF4, PIL5, PIN1, PIN4, PIP2A, PIRL9, PLA-I{beta]2, PLP6, PLP8, PLP9, PLSP1, PMAT2, PME3, PME38, PME61, PMT5, POM1, PPDK, pPLAIIIbeta, PPOX, PRA1.B1, PRA1.E, PRF3, PRF5, PRL1,
PRP4, PRX52, PSAD-1, PSAD-2, PSB27, PSBP-1, PSBY, PTAC13, PTAC17, PTP1, PTR1, PUB26, PUM20, PXY, PYD1, PYL13, PYL2, PYL6, PYL7, QKY, QUA1, QWRF2, QWRF7, QWRF9, RAN1,
RAP2.1, RAP2.10, RAP2.6, RAP2.9, RAPTOR1, RAPTOR2, RBE, RBL3, RBOHD, RBP45B, RBP47C, RBP47C', RCAR1, RCF3, RCI2B, RD22, RDUF1, RDUF2, RECQ4A, REF6, RHA3A, RHA3B, RING1, RKF3, RKL1,
RLK902, RLP51, RLT2, ROC3, ROF1, ROH1, ROP9, ROPGEF1, ROPGEF12, ROS3, ROXY1, ROXY2, RP1, RP2, RRP41, RSR4, RSW10, RSZ22, RUP1, RUP2, RUS1, SAM-2, SAR1, SAUR21, SCO3,
SCR, SDH2-2, SERAT2;1, SFC, SHW1, SIEL, SIP4, SK13, SK5, SKOR, sks10, sks11, SKS6, sks9, SLK1, smB, SMT2, SNRNP-G, SOB3, SOL1, SOS5, SPL15, SPL8, SPP, SQE6,
SR1, SS3, STN8, STP1, STR16, STT3A, STY2, SULTR3;2, SUVR2, SYCO ARATH, SYNC3, SYP61, TAA1, TAAC, TAF15b, TAG1, TAPX, TBL2, TBL32, TBL5, TCP11, TCP14, TCP3, TCP4, TCP8,
TCP9, TED7, TEL2, TFL2, TIM50, TINY2, TIP2, TIP3;1, TLP11, TLP7, TLP9, TOM22-V, TRM25, TRM31, TSD2, TT5, TT7, TWN2, U11/U12-31K, UBP18, UCC3, UDG4, UGP1, UGT71C2, UGT78D2,
UGT84A2, UGT84A3, UGT85A5, UGT87A2, UGT88A1, UGT89B1, UMAMIT11, UMAMIT43-psi, UNE10, UNE17, UXS1, VCR, VFB3, VGDH1, VGDH2, WAG1, WAVH1, WDR5a, WIH1, WOX13, WPP2, WRKY15, WRKY18, WRKY24, WRKY26,
WRKY28, WRKY3, WRKY35, WRKY58, WUS, XIB, XK-2, XSP1, XTH24, XW6, YAB3, YUC6, ZF2, ZF3, ZFHD1, ZIP5, ZWI

Transcription factor: AT5G65130
